metal ion transmembrane transporter activity (GO:0046873)
Saccharomyces cerevisiae, YeastEnrichr library GO Molecular Function 2018

Set type: genes annotated to a Gene Ontology molecular function

Genes (9):
- TRK1 (Trk1p)
- PRM6 (pheromone-regulated K(+) transporter PRM6)
- MNR2 (putative Mg(2+) transporter MNR2)
- GDT1 (putative ribosome biosynthesis protein GDT1)
- MME1 (Mme1p)
- MRS2 (Mrs2p)
- KCH1 (Kch1p)
- TRK2 (Trk2p)
- MFM1 (Mfm1p)
